3-methylbutanoyl-CoA dehydrogenase activity
Aspergillus nidulans FGSC A4, Gene Ontology annotations

Catalysis of the reaction: 3-methylbutanoyl-CoA + H+ + oxidized [electron-transfer flavoprotein] = 3-methyl-(2E)-butenoyl-CoA + reduced [electron-transfer flavoprotein].

Identifier: GO:0008470
Synonyms: isovaleryl-CoA dehydrogenase activity
Parent terms: is a short-chain fatty acyl-CoA dehydrogenase activity
Aspect: molecular function
Evidence codes: IBA biological aspect of ancestor

Genes annotated directly (2):
- ANIA_03239 (thermophilic desulfurizing enzyme family protein): enables, IBA
- ANIA_04688 (protein ivdA): enables, IBA
